Urodacus manicatus: curated Gene Ontology annotations
Source: UniProt-GOA
Evidence codes: EXP inferred from experiment

extracellular region (cellular component, GO:0005576)
- C0HLG4 (Wasabi receptor toxin): located in, EXP PMID:31447178

host cell cytoplasm (cellular component, GO:0030430)
- C0HLG4: located in, EXP PMID:31447178
